hereditary myopathy with lactic acidosis due to ISCU deficiency
Homo sapiens, GenCC gene-disease validity submissions

Identifier: MONDO:0009706

Genes (1):
- ISCU (iron-sulfur cluster assembly enzyme): strong (autosomal recessive, Labcorp Genetics (formerly Invitae)) PMID:7616539 PMID:18296749; supportive (autosomal recessive, Orphanet) PMID:20301757; limited (autosomal dominant, PanelApp Australia) PMID:29079705; strong (autosomal recessive, PanelApp Australia) PMID:18296749 PMID:18304497
